Gene list: PE(22:2(13Z,16Z)/22:6(4Z,7Z,10Z,13Z,16Z,19Z))
Species: Homo sapiens
Database: Harmonizome dataset HMDB Metabolites of Enzymes
Link: http://www.hmdb.ca/metabolites/HMDB09573
Set type: metabolite
Association: protein-metabolite associations by manual literature curation
Measurement: association by literature curation

Genes (42):
NAPEPLD, PLA2G10, PLA2G3, PEBP1, PLD4, ATP8B2, PLSCR1, PLA2G2F, ATP8B3, PLA2G1B, PISD, ABHD4, PEBP4, PLSCR3, ATP8B4, PLD3, PLA2G4A, ATP8B1, ATP10B, PLD2, CEPT1, ATP8A1, PLA2G2D, PLA2G6, ATP11A,
PLA2G5, PLA2G4B, ATP10D, ATP11C, PLSCR5, ATP8A2, ATP10A, ATP9A, PLSCR4, ATP11B, SELENOI, PLD1, PLA2G12B, PEMT, PLA2G2E, PLSCR2, PLTP
